Compound: INFIGRATINIB
Species: Homo sapiens
Database: DGIdb

Targets (23):
- PIK3CD (phosphatidylinositol-4,5-bisphosphate 3-kinase catalytic subunit delta): inhibitor; MyCancerGenome
- MTOR (mechanistic target of rapamycin kinase): inhibitor; MyCancerGenome
- KDR (kinase insert domain receptor): inhibitor; GuideToPharmacology
- FGFR3 (fibroblast growth factor receptor 3): inhibitor; CIViC, CancerCommons, ChEMBL, GuideToPharmacology, JAX-CKB, MyCancerGenome, MyCancerGenomeClinicalTrial, OncoKB, TALC
- FGFR1 (fibroblast growth factor receptor 1): inhibitor; CIViC, CancerCommons, ChEMBL, GuideToPharmacology, JAX-CKB, MyCancerGenome, MyCancerGenomeClinicalTrial, OncoKB, TALC, TTD
- PIK3R1 (phosphoinositide-3-kinase regulatory subunit 1): inhibitor; MyCancerGenome
- PIK3C2B (phosphatidylinositol-4-phosphate 3-kinase catalytic subunit type 2 beta): inhibitor; MyCancerGenome
- FGFR2 (fibroblast growth factor receptor 2): inhibitor; CIViC, CancerCommons, ChEMBL, GuideToPharmacology, JAX-CKB, MyCancerGenome, MyCancerGenomeClinicalTrial, OncoKB, PharmGKB, TALC
- PIK3CG (phosphatidylinositol-4,5-bisphosphate 3-kinase catalytic subunit gamma): inhibitor; MyCancerGenome
- NRAS (NRAS proto-oncogene, GTPase): JAX-CKB
- PIK3C2A (phosphatidylinositol-4-phosphate 3-kinase catalytic subunit type 2 alpha): inhibitor; MyCancerGenome
- PIK3R4 (phosphoinositide-3-kinase regulatory subunit 4): inhibitor; MyCancerGenome
- PIK3CB (phosphatidylinositol-4,5-bisphosphate 3-kinase catalytic subunit beta): inhibitor; MyCancerGenome
- PIK3CA (phosphatidylinositol-4,5-bisphosphate 3-kinase catalytic subunit alpha): inhibitor; JAX-CKB, MyCancerGenome
- FGFR4 (fibroblast growth factor receptor 4): inhibitor; CancerCommons, ChEMBL, GuideToPharmacology
- PIK3C3 (phosphatidylinositol 3-kinase catalytic subunit type 3): inhibitor; MyCancerGenome
- KIT (KIT proto-oncogene, receptor tyrosine kinase): JAX-CKB
- PIK3R3 (phosphoinositide-3-kinase regulatory subunit 3): inhibitor; MyCancerGenome
- PIK3R5 (phosphoinositide-3-kinase regulatory subunit 5): inhibitor; MyCancerGenome
- PTEN (phosphatase and tensin homolog): JAX-CKB
- PIK3R2 (phosphoinositide-3-kinase regulatory subunit 2): inhibitor; MyCancerGenome
- PIK3C2G (phosphatidylinositol-4-phosphate 3-kinase catalytic subunit type 2 gamma): inhibitor; MyCancerGenome
- PIK3R6 (phosphoinositide-3-kinase regulatory subunit 6): inhibitor; MyCancerGenome
